Kinome_502
Homo sapiens, DSigDB

Evidence: kinase inhibitor profiling, Roche panel

Targets (4):
- ABL1 (ABL proto-oncogene 1, non-receptor tyrosine kinase): Ki 3.98107 nM
- FGFR3 (fibroblast growth factor receptor 3): Ki 5.01187 nM
- FLT1 (fms related receptor tyrosine kinase 1): Ki 1.58489 nM
- KDR (kinase insert domain receptor): Ki 6.30957 nM
